Organism: Homo sapiens
Source: Harmonizome dataset GO Biological Process Annotations 2025
Set type: biological process
Association: gene-biological process associations from curated gene annotations
Measurement: association by literature curation

Genes (7):
DCTD DNPH1 HPRT1 PGM2 QNG1 TK2 UCKL1

Set: nucleoside salvage
Any process which produces a nucleotide, a nucleobase linked to either beta-D-ribofuranose (ribonucleoside) or 2-deoxy-beta-D-ribofuranose (a deoxyribonucleotide), from derivatives of it without de novo synthesis. (Gene Ontology, GO_0043174)
Link: http://amigo.geneontology.org/amigo/term/GO:0043174
